Organism: Mus musculus
Source: Alliance of Genome Resources disease annotations
Evidence codes: IEA electronic annotation

Associated genes (1):
- Tjp2 (tight junction protein 2): implicated via orthology, IEA based on TJP2 (Hsa)

Disease: progressive familial intrahepatic cholestasis 4
A progressive familial intrahepatic cholestasis characterized by autosomal recessive inheritance that has material basis in mutation in the TJP2 gene on chromosome 9q21.
Identifier: DOID:0070224
Synonyms: PFIC4; TJP2 deficit
Parent terms: is a autosomal recessive disease; is a progressive familial intrahepatic cholestasis
